# Exercise-induced Circadian Regulation

Organism: Homo sapiens
Source: miEAA, miRPathDB WikiPathways mature

microRNAs (30):
- hsa-let-7c-5p
- hsa-miR-101-3p
- hsa-miR-1185-1-3p
- hsa-miR-1185-2-3p
- hsa-miR-1227-5p
- hsa-miR-200c-3p
- hsa-miR-203a-3p
- hsa-miR-28-3p
- hsa-miR-302b-5p
- hsa-miR-302d-5p
- hsa-miR-3074-3p
- hsa-miR-30a-5p
- hsa-miR-34c-3p
- hsa-miR-3692-3p
- hsa-miR-4474-5p
- hsa-miR-519a-3p
- hsa-miR-519b-3p
- hsa-miR-519c-3p
- hsa-miR-5681b
- hsa-miR-5700
- hsa-miR-582-5p
- hsa-miR-6076
- hsa-miR-625-3p
- hsa-miR-633
- hsa-miR-643
- hsa-miR-6750-3p
- hsa-miR-6797-3p
- hsa-miR-6826-5p
- hsa-miR-6841-3p
- hsa-miR-6878-5p
